Organism: Homo sapiens
Source: Enrichr library Rare Diseases AutoRIF Gene Lists
Set type: genes associated with a disease
Resource: https://amp.pharm.mssm.edu/geneshot/

Genes (149):
- ACVRL1 (activin A receptor like type 1)
- ADAM17 (ADAM metallopeptidase domain 17)
- AGA (aspartylglucosaminidase)
- ALK (ALK receptor tyrosine kinase)
- APC (APC regulator of Wnt signaling pathway)
- APCS (amyloid P component, serum)
- BCL2 (BCL2 apoptosis regulator)
- BCL2L1 (BCL2 like 1)
- BCL6 (BCL6 transcription repressor)
- BCR (BCR activator of RhoGEF and GTPase)
- BRAF (B-Raf proto-oncogene, serine/threonine kinase)
- C3 (complement C3)
- CASP3 (caspase 3)
- CASP8 (caspase 8)
- CCL18 (C-C motif chemokine ligand 18)
- CCL19 (C-C motif chemokine ligand 19)
- CCL2 (C-C motif chemokine ligand 2)
- CCL21 (C-C motif chemokine ligand 21)
- CCL4 (C-C motif chemokine ligand 4)
- CCNB1 (cyclin B1)
- CCR4 (C-C motif chemokine receptor 4)
- CCR7 (C-C motif chemokine receptor 7)
- CD14 (CD14 molecule)
- CD163 (CD163 molecule)
- CD19 (CD19 molecule)
- CD1A (CD1a molecule)
- CD2 (CD2 molecule)
- CD22 (CD22 molecule)
- CD27 (CD27 molecule)
- CD274 (CD274 molecule)
- CD28 (CD28 molecule)
- CD34 (CD34 molecule)
- CD38 (CD38 molecule)
- CD4 (CD4 molecule)
- CD40 (CD40 molecule)
- CD44 (CD44 molecule (IN blood group))
- CD5 (CD5 molecule)
- CD68 (CD68 molecule)
- CD7 (CD7 molecule)
- CD74 (CD74 molecule)
- CD79A (CD79a molecule)
- CD79B (CD79b molecule)
- CD80 (CD80 molecule)
- CD83 (CD83 molecule)
- CD86 (CD86 molecule)
- CD99 (CD99 molecule (Xg blood group))
- CDKN2A (cyclin dependent kinase inhibitor 2A)
- CFLAR (CASP8 and FADD like apoptosis regulator)
- CLU (clusterin)
- CR1 (complement C3b/C4b receptor 1 (Knops blood group))
- CR2 (complement C3d receptor 2)
- CSF3R (colony stimulating factor 3 receptor)
- CTLA4 (cytotoxic T-lymphocyte associated protein 4)
- CXCL10 (C-X-C motif chemokine ligand 10)
- CXCL12 (C-X-C motif chemokine ligand 12)
- CXCL13 (C-X-C motif chemokine ligand 13)
- CXCL9 (C-X-C motif chemokine ligand 9)
- CXCR3 (C-X-C motif chemokine receptor 3)
- CXCR4 (C-X-C motif chemokine receptor 4)
- CXCR5 (C-X-C motif chemokine receptor 5)
- CYLD (CYLD lysine 63 deubiquitinase)
- DRC1 (dynein regulatory complex subunit 1)
- DSP (desmoplakin)
- EGFR (epidermal growth factor receptor)
- EPCAM (epithelial cell adhesion molecule)
- EWSR1 (EWS RNA binding protein 1)
- FADD (Fas associated via death domain)
- FAS (Fas cell surface death receptor)
- FASLG (Fas ligand)
- FDCSP (follicular dendritic cell secreted protein)
- FOXP3 (forkhead box P3)
- GAN (gigaxonin)
- HGF (hepatocyte growth factor)
- HP (haptoglobin)
- ICAM1 (intercellular adhesion molecule 1)
- ICAM3 (intercellular adhesion molecule 3)
- ICOS (inducible T cell costimulator)
- IL10 (interleukin 10)
- IL13 (interleukin 13)
- IL15 (interleukin 15)
- IL18 (interleukin 18)
- IL2 (interleukin 2)
- IL3RA (interleukin 3 receptor subunit alpha)
- IRF4 (interferon regulatory factor 4)
- JAK1 (Janus kinase 1)
- KIT (KIT proto-oncogene, receptor tyrosine kinase)
- LCT (lactase)
- LMO2 (LIM domain only 2)
- LTB (lymphotoxin beta)
- LTBR (lymphotoxin beta receptor)
- MAPK1 (mitogen-activated protein kinase 1)
- MDM2 (MDM2 proto-oncogene)
- MIP (major intrinsic protein of lens fiber)
- MKI67 (marker of proliferation Ki-67)
- MLN (motilin)
- MUC1 (mucin 1, cell surface associated)
- MUM1
- MYC (MYC proto-oncogene, bHLH transcription factor)
- NFKB2 (nuclear factor kappa B subunit 2)
- NFKBIA (NFKB inhibitor alpha)
- NGFR (nerve growth factor receptor)
- NODAL (nodal growth differentiation factor)
- PAX5 (paired box 5)
- PDCD1 (programmed cell death 1)
- PDCD1LG2 (programmed cell death 1 ligand 2)
- PDGFRB (platelet derived growth factor receptor beta)
- PDPN (podoplanin)
- PNP (purine nucleoside phosphorylase)
- POLE (DNA polymerase epsilon, catalytic subunit)
- POR (cytochrome p450 oxidoreductase)
- PTEN (phosphatase and tensin homolog)
- PTGS1 (prostaglandin-endoperoxide synthase 1)
- PTGS2 (prostaglandin-endoperoxide synthase 2)
- RAG1 (recombination activating 1)
- RB1 (RB transcriptional corepressor 1)
- REL (REL proto-oncogene, NF-kB subunit)
- REN (renin)
- RET (ret proto-oncogene)
- RHO (rhodopsin)
- RHOA (ras homolog family member A)
- RIDA (reactive intermediate imine deaminase A)
- RPL22 (ribosomal protein L22)
- SCARB1 (scavenger receptor class B member 1)
- SRL (sarcalumenin)
- SSTR2 (somatostatin receptor 2)
- STAT3 (signal transducer and activator of transcription 3)
- SYK (spleen associated tyrosine kinase)
- TG (thyroglobulin)
- TGFB1 (transforming growth factor beta 1)
- TIA1 (TIA1 cytotoxic granule associated RNA binding protein)
- TNF (tumor necrosis factor)
- TNFRSF11B (TNF receptor superfamily member 11b)
- TNFRSF13C (TNF receptor superfamily member 13C)
- TNFRSF17 (TNF receptor superfamily member 17)
- TNFRSF1A (TNF receptor superfamily member 1A)
- TNFRSF4 (TNF receptor superfamily member 4)
- TNFRSF9 (TNF receptor superfamily member 9)
- TNFSF13 (TNF superfamily member 13)
- TNFSF13B (TNF superfamily member 13b)
- TNFSF14 (TNF superfamily member 14)
- TNFSF4 (TNF superfamily member 4)
- TNFSF9 (TNF superfamily member 9)
- TP53 (tumor protein p53)
- TRAF1 (TNF receptor associated factor 1)
- TRPM2 (transient receptor potential cation channel subfamily M member 2)
- TSLP (thymic stromal lymphopoietin)
- TUBB3 (tubulin beta 3 class III)
- YY1 (YY1 transcription factor)
- ZAP70 (zeta chain of T cell receptor associated protein kinase 70)

Set: Follicular dendritic cell tumor
